Transcription factor: NFAT5 (nuclear factor of activated T cells 5)
Species: Homo sapiens
Database: ChEA3 tissue library, upper GI
Content: genes co-expressed with the factor in samples of this tissue

Co-expressed genes (300):
INO80D RP11-301M17.1 SMG1 AKAP13 CCDC183 TAOK1 RDH16 USP34 AF131215.1 AP000925.2 IL6ST RP11-309L24.4 FHL1 RPL13P4 RP11-486M3.3 STEAP4 SUMO2P8 NUTM2B RPL21P108 NDUFAF4P3 RSU1P3 SMG1P1 CKMT2 DES DNM1P51
YIPF7 SYNM LMOD1 RP11-1280N14.3 ARHGEF25 KRT18P57 PDZK1 ZNF607 FOXN3 C1QTNF3-AMACR HMGB1P20 HMCN2 CSNK1A1 NUMA1 CYP2C9 OR2C3 RP11-83M16.3 UHRF2P1 CSPG4P11 MYL9 H2BC10 HAPSTR1 RP11-488L18.4 ACTG1P10 RPS26P47
R3HDM2 RAB27B CSPG4 TBC1D3B BEND3P3 RP3-449O17.1 B4GALNT2 EIF4B RP11-472I20.5 PRR13P1 ATP6V0E2 RP11-1277A3.2 YAP1 TPM1 ZNF101P2 BMS1P22 SUGT1 AGAP6 CTC-471F3.5 KRT8P46 ZSWIM8 ZNF839P1 PPP1R9B LRRC37A15P KRT18P60
MTND1P22 PDXDC1 RPL23AP42 RPS26P3 AC068279.3 LMO7DN PRICKLE2 IRAK3 RP11-522B15.6 USP54 RBBP4P2 RP1-131F15.2 CDC14A SYNE1 LINC00328-2P AC092835.2 KRT18P7 INPP5A NDRG2 TTN CTB-75G16.1 CDR1 SERTM2 ZDHHC5 MYH7
RAB11FIP1P1 AL135791.1 KCTD11 CTC-250P20.2 RP11-23J9.7 CTC-527H23.1 RP11-49K24.5 SIGLEC6 ZDHHC4P1 CD101 LDHAL6B OPLAH BMS1P2 HIVEP2 RP11-305O4.2 IGKJ5 RP11-274B21.2 RP11-815J4.6 HERC1 BP-21264C1.1 FCGR2B TRIM17 RP11-100G15.12 RPS4XP16 FMO2
PSPC1P1 PTPRQ HSD3BP5 DST RP11-184J23.2 FDPSP7 BP-2189O9.2 UBE2L2 IGHJ4 HSFY2 CPEB2 PIP5K1B RP11-119D9.4 HCG27 ZNF518A RP11-250H24.2 PARGP1 BIRC6 SH3TC1 IGKV3OR2-268 KLRC4-KLRK1 CPO TEX35 SYT14P1 MST1L
RGS5 FGL1 AC004381.8 ORM1 MED13L PER3 CSPG4P13 PDPK2P PRSS51 ACTG1P3 ENPP7P2 ZNF718 ST3GAL1P1 IGHJ3 GCSHP3 RP5-1173I20.1 TRGV4 MYH2 PKD1L3 AP000769.1 FAM238A ST6GALNAC6 KRT8P47 SYNE2 SPDYE18
MLIP MACF1 RNY4P13 CYP19A1 PDXDC2P RP11-346J10.2 CHRM1 CDRT15 MYBPC1 AC023908.1 IGKJ4 NUTM2A OR5E1P LGALS9B CASP1P2 RP11-170L3.4 BMS1P21 MYOT PCBP2P1 BPIFB9P RP11-403F21.4 CACNA1S DDIT4L RP11-495P10.10 CTD-2547E10.6
HPD RP11-885B4.2 IGHGP RP11-403P17.5 ATF7 GPR78 FTCDNL1 MRPS6P2 IGKJ1 ZNF705EP RP11-236F9.2 RP13-210D15.9 SFTA3 EIF4BP2 GAPDHS AGAP13P RP11-275F13.3 RP11-106M3.2 UMOD CTD-2331H12.5 CTD-2540L5.9 CTB-20D2.1 IGKJ2 ZNF729 ADAM21
ANKRD20A17P BP-2171C21.2 NMRK2 RP6-24A23.6 OR10AB1P ZP3RP RP11-448G4.2 UBE2L4 C3orf85 UOX GPR79P HMGN2P28 IGHJ2 ADH1A DHH HNRNPA1P7 RP11-50E11.2 NAGS ZBTB45P1 OR5BK1P TRGV2 RP11-55J15.2 VENTXP6 CTD-2575K13.6 RPL23AP1
SNX18P26 AC093724.2 XX-FW81066F1.2 CYP4F25P RP5-1065J22.4 IL33R YTHDF3 IGKV1D-33 HCG22 MED28P7 ACSM5 RASGRF1 RP11-274B21.13 XIRP1 TRGV5 NUP210P3 C8B BLID CH17-478G19.2 TSSK1B AC096579.13 ANKRD18CP RP11-69H7.2 BMS1P3 VPS11
RP11-402G3.3 BMS1P7 DPYS RP11-690I21.3 FAM25A AC010547.9 SRGAP2 CALML3 RP11-303G3.6 XXBAC-BPG181B23.6 MAGEB17 ANTXRLP1 AP005242.1 RPL23AP51 RP11-419C5.2 RP11-84A14.6 IMPA1P1 AC010642.2 RPL23AP81 IGKJ3 PDZK1P1 CCND2P1 RP11-369J21.13 DPPA2P4 AC007389.1
